Gene list: GOMF_PEPTIDE_ANTIGEN_BINDING
Species: Mus musculus
Database: MSigDB 2026.2.Mm, GO molecular function
Description: peptide antigen binding
Exact source: GO:0042605

Members (49):
H2-DMa, Maml1, H2-Oa, H2-M10.2, B2m, Trav19, H2-Aa, H2-T23, H2-Q10, Trav7n-4, H2-M1, Tapbp, H2-M9, H2-Eb1, H2-M3, Trav15-2-dv6-2, H2-M10.4, H2-Q6, Trav7-1, Dhcr24, H2-M2, Trbv1, H2-M10.1, Trav14-1, Trav7-4,
H2-DMb1, H2-T3, H2-Q7, Trav14-2, Trav14-3, Trav7-6, H2-D1, H2-T24, H2-Ob, H2-Ab1, Tap2, Trav7-5, H2-M11, Slc7a9, H2-Q2, H2-Eb2, H2-K1, Tap1, Trav7d-4, H2-Ea, Trav14d-3-dv8, H2-Q1, H2-Q4, Trav14n-3
